# chr1 292474 317182

Organism: Gallus gallus
Source: miEAA, miRBase Cluster precursor

microRNAs (2):
- gga-mir-1604
- gga-mir-6708
